Organism: Danio rerio
Source: FishEnrichr library GO Biological Process 2018
Set type: genes annotated to a Gene Ontology biological process

Genes (14):
plekha8, cert1a, slc14a2, slc5a6b, gltpd2b, slc5a6a, rhag, si:ch73-269m23, cptp, gltpb, slc38a3b, cert1b, slc38a3a, plekha3

Gene set: amide transport (GO:0042886)
